Organism: Xenopus laevis
Source: Xenbase phenotype annotations

Genes whose perturbation gives this phenotype (2):
- zic3.L (Zic family member 3 L homeolog): morpholino injection PMID:22285814
- zic3.S (Zic family member 3 S homeolog): morpholino injection PMID:22285814

Phenotype: decreased length of notochord
Decreased length or shortening of the notochord.
Identifier: XPO:0103574
Synonyms: short notochord
